Organism: Mus musculus
Source: miEAA, miRTarBase mature

microRNAs (7):
- mmu-miR-3064-5p
- mmu-miR-3085-3p
- mmu-miR-377-3p
- mmu-miR-362-3p
- mmu-miR-149-5p
- mmu-miR-329-3p
- mmu-miR-5113

microRNA set: Ppp1r2
